Gene list: URYDL(WBbt:0004924)
Species: Caenorhabditis elegans
Database: WormEnrichr library Anatomic Associations WormBase 2018
Set type: genes associated with an anatomical structure

Genes (9):
dkf-2, eat-4, glr-1, glr-5, lgc-53, pdfr-1, ser-1, tol-1, vab-3
